# phosphatidylserine transfer activity

Organism: Sus scrofa
Source: Gene Ontology annotations
Aspect: molecular function
Evidence codes: IEA electronic annotation

Removes phosphatidylserine from the outer leaflet of a donor membrane, transports it through the aqueous phase while protected in a hydrophobic pocket, and brings it to the outer leaflet of an acceptor membrane.

Genes annotated directly (2):
- OSBPL5 (oxysterol binding protein like 5): enables, IEA
- OSBPL8 (oxysterol binding protein like 8): enables, IEA

Further genes annotated to more specific terms (2):
OSBPL10 OSBPL11

Identifier: GO:0140343
Parent terms: is a phospholipid transfer activity
Child terms with annotated genes: phosphatidylserine-phosphatidylinositol-4-phosphate exchange activity (4)
